GO term: sodium ion export across plasma membrane
Species: Homo sapiens
Database: Gene Ontology annotations
Description: The directed movement of sodium ions from inside of a cell, across the plasma membrane and into the extracellular region.
Identifier: GO:0036376
Synonyms: sodium ion export from cell
Parent terms: is a sodium ion transmembrane transport; is a export across plasma membrane
Aspect: biological process
Evidence codes: IBA biological aspect of ancestor; IDA direct assay; IEA electronic annotation; IGI genetic interaction; IMP mutant phenotype; ISS sequence or structural similarity

Genes annotated directly (9):
- ATP1A1 (ATPase Na+/K+ transporting subunit alpha 1): involved in, IDA PMID:10636900; IDA PMID:19542013; ISS (occurs in kidney outer medulla cell; occurs in renal medulla); IBA; 2 more
- ATP1A2 (ATPase Na+/K+ transporting subunit alpha 2): involved in, IDA PMID:10636900; IGI with ATP1B1 (occurs in plasma membrane) PMID:18728015; IGI with ATP1B1 (occurs in plasma membrane) PMID:20100892; IMP PMID:23954377; 1 more
- ATP1A3 (ATPase Na+/K+ transporting subunit alpha 3): involved in, IDA PMID:10636900; IBA; IEA
- ATP1B1 (ATPase Na+/K+ transporting subunit beta 1): involved in, ISS (occurs in kidney outer medulla cell; occurs in renal medulla); IBA; IEA; ISS
- ATP1B2 (ATPase Na+/K+ transporting subunit beta 2): involved in, IDA PMID:19542013; IBA
- ATP1B3 (ATPase Na+/K+ transporting subunit beta 3): involved in, IDA PMID:19542013; IBA
- FXYD2 (FXYD domain containing ion transport regulator 2): involved in, ISS (occurs in kidney outer medulla cell; occurs in renal medulla)
- SLC4A4 (solute carrier family 4 member 4): involved in, IMP (has start location cytoplasmic side of plasma membrane; has end location external side of plasma membrane; occurs in plasma membrane) PMID:16636648
- SLC8A1 (solute carrier family 8 member A1): involved in, IDA PMID:19481548

Genes annotated directly: involved in, ISS (7):
FXYD1, FXYD3, FXYD4, FXYD5, FXYD6, FXYD7, SLC9A1

Genes annotated directly: involved in, IBA (4):
ATP1A4, ATP12A, ATP4B, ATP4A

Complexes and other annotated entities (6):
- Sodium:potassium-exchanging ATPase complex, FXYD1 variant: involved in, ISS
- Sodium:potassium-exchanging ATPase complex, FXYD3 variant: involved in, ISS
- Sodium:potassium-exchanging ATPase complex, FXYD4 variant: involved in, ISS
- Sodium:potassium-exchanging ATPase complex, FXYD5 variant: involved in, ISS
- Sodium:potassium-exchanging ATPase complex, FXYD6 variant: involved in, ISS
- Sodium:potassium-exchanging ATPase complex, FXYD7 variant: involved in, ISS
